Gene list: Cytotrophoblast:Placenta
Species: Homo sapiens
Database: Enrichr library CellMarker Augmented 2021
Set type: marker genes of a cell type
Resource: http://biocc.hrbmu.edu.cn/CellMarker/

Genes (98):
- FIBIN (fin bud initiation factor homolog)
- TIMP3 (TIMP metallopeptidase inhibitor 3)
- CLCA2 (chloride channel accessory 2)
- DAB2IP (DAB2 interacting protein)
- COL3A1 (collagen type III alpha 1 chain)
- PAMR1 (peptidase domain containing associated with muscle regeneration 1)
- COL4A5 (collagen type IV alpha 5 chain)
- ARHGAP23 (Rho GTPase activating protein 23)
- MDFI (MyoD family inhibitor)
- JAG1 (jagged canonical Notch ligand 1)
- ADGRL2 (adhesion G protein-coupled receptor L2)
- AMOTL2 (angiomotin like 2)
- IL20RA (interleukin 20 receptor subunit alpha)
- KRT14 (keratin 14)
- LAMC2 (laminin subunit gamma 2)
- EFS (embryonal Fyn-associated substrate)
- MMP2 (matrix metallopeptidase 2)
- FMOD (fibromodulin)
- POSTN (periostin)
- COL5A2 (collagen type V alpha 2 chain)
- PTPN21 (protein tyrosine phosphatase non-receptor type 21)
- CDH11 (cadherin 11)
- GAS1 (growth arrest specific 1)
- EFEMP1 (EGF-like fibulin extracellular matrix protein 1)
- SCARA3 (scavenger receptor class A member 3)
- HTRA1 (HtrA serine peptidase 1)
- SERTAD4 (SERTA domain containing 4)
- SEMA3F (semaphorin 3F)
- FGF10 (fibroblast growth factor 10)
- ANTXR1 (ANTXR cell adhesion molecule 1)
- SLCO2A1 (solute carrier organic anion transporter family member 2A1)
- FLRT3 (fibronectin leucine rich transmembrane protein 3)
- WNT5A (Wnt family member 5A)
- LRIG3 (leucine rich repeats and immunoglobulin like domains 3)
- S100A16 (S100 calcium binding protein A16)
- FAP (fibroblast activation protein alpha)
- KRT6A (keratin 6A)
- PALLD (palladin, cytoskeletal associated protein)
- ANO1 (anoctamin 1)
- GLI3 (GLI family zinc finger 3)
- MXRA5 (matrix remodeling associated 5)
- TRIM29 (tripartite motif containing 29)
- EGFR (epidermal growth factor receptor)
- F3 (coagulation factor III, tissue factor)
- GJA1 (gap junction protein alpha 1)
- KRT5 (keratin 5)
- SMOC2 (SPARC related modular calcium binding 2)
- PPL (periplakin)
- DPT (dermatopontin)
- FBLN1 (fibulin 1)
- COL1A1 (collagen type I alpha 1 chain)
- CLDN1 (claudin 1)
- KRT16 (keratin 16)
- RND3 (Rho family GTPase 3)
- KRT17 (keratin 17)
- COL4A2 (collagen type IV alpha 2 chain)
- COL1A2 (collagen type I alpha 2 chain)
- GNG12 (G protein subunit gamma 12)
- ASS1 (argininosuccinate synthase 1)
- ITGB6 (integrin subunit beta 6)
- KRT6B (keratin 6B)
- KIAA1217 (KIAA1217)
- S100A14 (S100 calcium binding protein A14)
- SFRP1 (secreted frizzled related protein 1)
- SULF1 (sulfatase 1)
- BOC (BOC cell adhesion associated, oncogene regulated)
- BGN (biglycan)
- SRPX2 (sushi repeat containing protein X-linked 2)
- LAMA3 (laminin subunit alpha 3)
- FZD10 (frizzled class receptor 10)
- HSPB8 (heat shock protein family B (small) member 8)
- COL12A1 (collagen type XII alpha 1 chain)
- EDNRA (endothelin receptor type A)
- PKP1 (plakophilin 1)
- CXCL14 (C-X-C motif chemokine ligand 14)
- JPH2 (junctophilin 2)
- MAMDC2 (MAM domain containing 2)
- NOTCH3 (notch receptor 3)
- SH3D19 (SH3 domain containing 19)
- COL5A1 (collagen type V alpha 1 chain)
- SPINK5 (serine peptidase inhibitor Kazal type 5)
- TPBG (trophoblast glycoprotein)
- YAP1 (Yes1 associated transcriptional regulator)
- ISLR (immunoglobulin superfamily containing leucine rich repeat)
- COL16A1 (collagen type XVI alpha 1 chain)
- SVEP1 (sushi, von Willebrand factor type A, EGF and pentraxin domain containing 1)
- PARVA (parvin alpha)
- PDLIM4 (PDZ and LIM domain 4)
- CRYAB (crystallin alpha B)
- IGFBP5 (insulin like growth factor binding protein 5)
- THY1 (Thy-1 cell surface antigen)
- BDKRB2 (bradykinin receptor B2)
- LUM (lumican)
- FSTL1 (follistatin like 1)
- TNC (tenascin C)
- COL4A1 (collagen type IV alpha 1 chain)
- PCDH7 (protocadherin 7)
- SNAI2 (snail family transcriptional repressor 2)
